ZNF583
Homo sapiens, miEAA, miRTarBase mature

microRNAs (43):
hsa-miR-6808-5p, hsa-miR-665, hsa-miR-513b-5p, hsa-miR-4264, hsa-miR-4695-5p, hsa-miR-4433a-3p, hsa-miR-33a-5p, hsa-miR-3664-3p, hsa-miR-4478, hsa-miR-6768-5p, hsa-miR-216b-5p, hsa-miR-3929, hsa-miR-34b-3p, hsa-miR-217-5p, hsa-miR-510-5p, hsa-miR-548j-3p, hsa-miR-4768-3p, hsa-miR-6500-3p, hsa-miR-20a-3p, hsa-miR-512-5p, hsa-miR-485-5p, hsa-miR-4797-3p, hsa-miR-6884-5p, hsa-miR-5690, hsa-miR-4649-3p,
hsa-miR-3614-5p, hsa-miR-5582-3p, hsa-miR-548aj-3p, hsa-miR-940, hsa-miR-455-3p, hsa-miR-186-5p, hsa-miR-548ae-3p, hsa-miR-1827, hsa-miR-548x-3p, hsa-miR-4722-5p, hsa-miR-6807-3p, hsa-miR-6893-5p, hsa-miR-548ah-3p, hsa-miR-7160-5p, hsa-miR-548aq-3p, hsa-miR-33b-5p, hsa-miR-1910-5p, hsa-miR-548am-3p
